Gene list: cytoplasmic membrane-bounded vesicle
Species: Homo sapiens
Database: Harmonizome dataset LOCATE Curated Protein Localization Annotations
Description: A membrane-bounded vesicle found in the cytoplasm of the cell. (Gene Ontology, GO_0016023)
Link: http://locate.imb.uq.edu.au/searchpages/HumanGO:0016023.shtml
Set type: cellular component
Association: protein-cellular component associations from low-throughput or high-throughput protein localization assays
Measurement: association by data aggregation

Genes (269):
CTSB, DPP7, AVPR1B, VPS54, CACNA1F, PRTN3, CD207, SCAMP1, DOC2A, ARSB, STOM, AP3B2, SYNGR1, HIP1R, SYTL2, RAB3C, BLOC1S6, SYN2, RAB6A, TPSG1, SERPINF1, GPRC5A, NUMB, SNAP23, DNM1,
AP1M2, NPTX1, RAB3B, PRDX1, VWF, PGK1, RAB11FIP3, SYT2, TPSB2, ITSN1, PCSK5, RAB8B, EPN2, EHD1, SLC6A5, ATM, RHOBTB1, CADPS2, GNLY, CMA1, EHD3, ADCYAP1, PDIA3, VTI1B, RAB29,
MYO6, YKT6, NCS1, AQP6, CNTN1, SYT4, PDCD6IP, SV2B, SLC30A8, RIN2, BICD1, FGFR3, PMEL, SEPTIN6, RAB37, DRD3, PAM, CANX, N4BP3, UQCC1, SCAMP5, SYT5, DSC1, RIMS1, NTF3,
OPRK1, SYNGAP1, GKN1, RAB35, SYNGR3, SLC39A3, ADGRL4, WDR7, AP1S3, SNAP29, DGKD, SERHL, PLPP2, EDAR, CLCN3, TAOK2, CPE, GRM1, MCOLN3, GRM8, MAPK8IP3, GGA3, ICA1, PDIA6, YWHAZ,
REG1A, VAMP7, AP3D1, PTCH2, VPS37C, SYN3, CLTC, DCT, VAMP1, GZMK, ATP6V1G2, WHRN, AP3B1, DMXL2, MMP14, CLINT1, PICALM, SEC22B, CALU, TRPV1, GPNMB, ATP6AP1, ADAMTS1, CADPS, RIN3,
AP1G2, PRKN, SLC30A7, ATP1B3, ITGAM, DNAJC5, WIPF1, ANXA7, ZFYVE1, CAMP, FRAS1, DPYSL3, RAB3D, GNAL, SCAMP2, NPC1, SCG5, VNN2, RASIP1, TRHR, ANXA2, APPBP2, SCG3, IFNB1, ATP6V1B2,
PGAP3, CPA3, NEU1, PTPRN, YWHAB, AP2A1, SYPL1, GP2, BDNF, LCN2, TPSD1, GGA1, GOT1L1, MYH11, GCK, SYT11, ANK2, GRIK5, SLC3A2, SERPINB5, SV2C, IAPP, M6PR, SCRG1, CNP,
CCR3, GLOD4, RPH3A, MALL, RAB27A, PCSK2, AZU1, PTPN9, ADCY3, PPBP, VPS41, SEC23A, GHRL, TLR1, TYRP1, RAB11FIP1, EPS15, AP1G1, CHKA, SVOP, SYT1, STXBP2, SLC30A2, RAB11FIP4, TP53INP2,
RAB3GAP2, DEFA5, CCT4, LAMP2, HSPA9, DTNBP1, SLC32A1, ZNRF1, RAB26, KIF1B, SCGB1A1, AP1S2, SYNJ1, CST7, TRAF7, AP1M1, CLC, CSNK1A1, SEPTIN5, FGFR2, CASKIN1, GANAB, SLC22A1, HSPD1, GAL,
CERKL, PPIB, SYT7, ANXA6, REEP6, STXBP5, RNASE4, DYNC1H1, SLC6A16, PDIA4, FASN, RAB3A, DEFA6, AQP2, ATP1A1, ERP29, CGB3, BIRC6, MAP6, P2RX4, SLC18A2, SLC30A5, DEFA4, SYTL5, CTSD,
SLC17A6, PRSS16, SORBS2, SEC31A, TRPV5, SEL1L, ZDHHC8, RNF5, KCNC3, CHMP4A, AP1S1, AP3S2, SLC1A5, RPH3AL, CAPG, GZMM, ELANE, AQP5, DGKH
